MBNL2 (muscleblind like splicing regulator 2)
Homo sapiens, ChEA3 tissue library, lymphatic

Content: genes co-expressed with the factor in samples of this tissue

Co-expressed genes (300):
SH3D19, PDLIM5, EMCN, LRIG3, PALMD, FERMT2, ERG, LEPR, RYK, NUDT4, MSRB3, PARD3B, CCDC102B, ANO6, COLEC12, BMPR2, LEPROT, PCYOX1, SCHIP1, EOGT, UBR3, ARHGAP21, PCDHB16, SAMD4A, STK38L,
RUNX1T1, FILIP1L, RAPGEF4, SESTD1, CAV2, OSBPL1A, DLC1, TWSG1, PDGFC, TBX18, PHLDB2, LHFPL6, CAMSAP2, CFL2, LRCH2, KIF13A, RASSF8, CCDC149, UACA, JCAD, MEOX2, GPRC5B, CHSY1, MID1, MET,
SLMAP, TMEM47, FGF2, TGFA, ZFPM2, RP11-382A20.3, AC013461.1, NFIA, TJP1, USP53, ZNF385D, PRRG1, SEPTIN10, EFNB2, PLPP3, ROCK2, FAM171B, LRP6, PCDHGB7, EPAS1, SOX7, YPEL2, VAMP3, SPAG9, ART4,
ARPIN, DDR2, ZNF423, PCDHGA2, PDE5A, RHOJ, CD34, PMP22, SETD3, VKORC1L1, RASAL2, ECSCR, SLK, PRKAA2, WWTR1, PLAAT3, FBXL3, GFRA1, CNN3, ZMYND11, LATS2, GOLGA4, SPARCL1, LCA5, CNRIP1,
SGCE, FBXL7, FNDC3B, EEA1, FKBP9, SLC30A3, CNTNAP3B, FZD6, MID2, DCUN1D3, ANGPTL2, RAMP2, SGIP1, NRN1, BMX, IL33, ABI3BP, ITSN1, GNG12, DIPK2B, PCDHB7, PPIC, PARVA, AMOTL2, MFAP5,
TPM1, LAPTM4A, OLFML3, APOD, RASSF9, TMEM252, BCL6B, FSTL1, TM4SF1, STX12, PGM5, FLRT2, RBMS2, NFIB, BST1, PLA1A, NFE2L2, FILIP1, PCDHGA9, FHL5, ADGRA3, SPNS2, IL13RA1, SCARA3, CCL2,
PRRX1, PCDHA3, RNF148, HOXD9, MITF, BPNT2, AC009336.19, PDLIM3, GLT8D2, TINAGL1, PARM1, CPED1, PDE1A, DPYSL3, GJA4, TJP2, ECM2, PARD6G, CGNL1, TCEAL4, MTMR12, YES1, IQCK, DNAJB4, CDH13,
SGK1, HOXD10, KLHL3, EPHA3, DIAPH2, RNF180, OMG, KTN1, FMOD, PROX1, SORBS1, MPDZ, STOX2, LGALSL, SYNPO2, PTCHD3, AFDN, MYZAP, ERLEC1, CCDC3, GLRB, MXRA7, RCAN1, LOX, SCNN1B,
SPART, DNAJC5G, RND3, CD9, ENTREP1, CHMP3, SELP, PLN, PLA2G4A, CALHM5, EDIL3, NEXN, RB1CC1, SFRP1, TEAD2, LYPD6, HBEGF, EDN1, LUM, RIMKLB, NCKAP1, HIPK3, BNIP3L, ID3, CPNE8,
PALM, RIPPLY2, JAG1, ADGRL3, PPARG, RAMP3, QKI, LDB2, SNX9, ZFYVE9, FHL2, LRP11, AFAP1, MANSC1, EXOC6B, PTK2, IGSF10, TGFB2, ANKRD50, PPP1R12B, CX3CL1, KLHL4, CRTAC1, CAVIN2, TLL1,
TRIB1, PRTFDC1, GALNT1, ARHGEF37, PIK3C2A, ARMCX1, LTBP2, MYLKP1, STS, NXN, CSRP2, FNIP2, OGN, RBM7, ZNF521, RP11-419L20.2, PTGS2, CDON, C1orf198, RASSF10, REEP1, CACHD1, MYCT1, MYOCD, CRTAP,
SBDS, SMAD9, CAV1, IER3, GASK1B, MED21, CXCL2, TEK, HOXD8, PREX2, SVIL, OMD, MGP, SCN3B, ITGA6, ADGRA2, BMERB1, ARHGAP31, PLCXD3, CYP4X1, GNAI1, NIPAL2, EPB41L2, ANGPTL1, CYBRD1
